Organism: Homo sapiens
Source: ChEA3, ReMap ChIP-seq library
Content: genes near the strongest ChIP-seq peaks of the factor, merged over experiments

Putative targets (1448):
MALAT1, MIR155, MIR21, H2BC8, H2AC8, H4C5, NEAT1, H2BC7, H2AC7, MIR155HG, RNU6-450P, H3C4, H3C6, H4C4, MIR612, H3C2, H2AC4, BMP7, SCYL1, H4C2, H4C9, H2AC11, H2BC11, PMAIP1, KLF6,
H1-3, H4C1, H2BC3, H2BC12, H2AC12, IRF2BP2, H3C3, H3C1, MIR3143, IER2, STX10, H1-1, H4C6, LINC02240, TMSB4X, H1-2, TRIM7, MEF2D, PTPN6, LINC01962, H2BC6, ARID5B, TRAJ34, TRAJ33, TRAJ35,
TRAJ32, TRAJ36, RFTN1, TRAJ37, RNU7-1, TRAJ31, SMAD3, TRAJ12, TRAJ11, BHLHE40-AS1, TRAJ38, TRAJ13, TRAJ14, TRAJ39, BHLHE40, TRAJ10, TRAJ16, RNU7-14P, TRAJ43, TRAJ42, TRAJ41, TRAJ40, TRAJ44, CD74, TRAJ17,
GCSAM, TRAJ30, TRAJ45, TRAJ18, TRAJ19, TRAJ46, TRAJ20, C12orf57, TRAJ47, TRAJ21, TRAJ29, TRAJ22, TRAJ28, TRAJ23, TRAJ27, TRAJ26, TRAJ25, TRAJ24, PTP4A2, TRAJ9, TRAJ48, MIR200CHG, TRAJ49, MIR200C, TRAJ7,
MIR567, RNU6-710P, MIR141, TRAJ50, TRAJ6, TNFRSF13B, TRAJ5, IER3, TRAJ4, CIRBP, IER3-AS1, ZFP36L1, FLOT1, TRAJ3, UBC, TRAJ2, RN7SL353P, SPRED2, TRAJ1, TRAC, LTA, TRAJ52, MIR5188, H4C7, LINC02363,
TRIM41, MIR4638, LINC02541, ARID3A, MIR6088, TNF, MIDN, LINC02090, SCARNA12, RGS1, MYL12A, MIR619, MIR548AC, HMGN4, DUSP10, LINC02332, LINC02362, ZNF217, SLC38A2, LINC02288, FOSB, CSK, TRAJ53, H2BC5, MIR4513,
LINC01353, FGR, TRAJ54, MDS2, BTG2-DT, ATP5F1D, BTG2, ID3, LINC01585, RNU6-958P, H1-4, PHB2, TRAJ56, CASC19, EMG1, CIITA, TRAJ57, MIR6881, KISS1R, H3C7, CIRBP-AS1, DUSP5, LTB, ARHGEF12, GBE1,
TUBB, MIR4736, RNU2-62P, TRAJ58, SNORA73B, ERCC1, CBARP, AKIRIN2, SNORA73A, MAP3K14, RN7SKP193, RNU4-90P, IRF2BPL, MIR142, LINC00184, AGPAT5, SNHG3, LINC02574, RCC1, MCPH1-AS1, DMTF1, LINC01554, MYL12B, TRAJ59, GPR55,
H2BC9, IL21R, MDC1, CCR7, EGOT, DUSP22, HCG20, RNU6-927P, TRAJ61, TMEM14EP, RN7SL466P, IER5, TSPOAP1, UBALD2, MIR422A, MRPL39, KLF9, LINC02397, R3HDM4, LAPTM5, MAP3K8, GASAL1, FCRLB, MSC, FBXL18,
DENND2D, PDGFB, MIR4505, RNU5F-1, WDR74, RNU2-2, ILDR1, ANKRD33B, H2AC17, H3C12, H2BC17, MIR4729, PER1, LST1, PPP1R9B, DDIT4, P4HA1, NDUFV2, GPR15, MIR6883, DDIT4-AS1, ITPRIP, PANDAR, H3C10, CDKN1A,
LINC00158, LINC01348, CD58, RNU5D-1, ZFP36, HDAC5, H2AC13, RNA5SP443, LNPEP, MIR4530, DLEU2, H2BC13, MIR5092, USP3, LINC02413, MIR3190, LYST, RNU6-230P, PHF19, LINC02255, RNU7-26P, H2AC14, ATP6V1G2, CHI3L2, SPEN,
H2BC14, SKIL, TSPOAP1-AS1, PPP1R15A, SGCA, PLEKHG2, P2RY8, IRF4, RN7SL387P, RNU7-45P, FAM174C, VAMP2, DIPK1A, TNFSF9, MSC-AS1, EGR1, ACSL1, RHOH, BCAS4, RNU6-497P, PPM1N, FAM184A, BBC3, LMNB1, LMNB1-DT,
ITGAL, RNU2-6P, SNORD22, FCRLA, LINC00324, CCR9, NFKBIL1, TRDV3, NR4A2, FAM9C, CHIT1, RNU6-487P, TAOK3, SNORD30, ADAM19, RNU6-390P, RNU2-46P, MIR4526, ATP6V1G2-DDX39B, ACTB, MT-TG, MT-ND3, P2RY11, MT-TR, MT-ND4L,
MT-CO3, MT-ND4, TAPBP, CARINH, MT-ATP6, MT-ATP8, MT-TK, PHTF2, SNORD105B, TTC39C, MT-CO2, MT-TD, MT-TS1, ATXN1, MIR1181, PLEKHA4, TLCD5, TMEM60, MIR5684, NUDT13, SUPT4H1, MT-CO1, MT-TY, MT-TH, PDE4A,
MT-TC, SNORD105, MT-TN, MT-TS2, SNORD28, MT-TA, RNU6-563P, MT-TW, MT-TL2, MT-ND5, LINC02227, ASB2, MT-ND2, PPAN, MT-TM, MT-TQ, PPAN-P2RY11, CDKN1B, MT-TI, JAML, KLF13, SNORD118, SNORD27, STX5, MT-ND1,
SERTAD2, MT-TL1, ZBTB22, BLK, HAPSTR1, H4C11, TBL1XR1, SRSF10, RNU6-157P, SNORD26, VIM, HEXIM1, MIR3945, FOXO3, SNORD25, KLF2, SNHG1, ARID1A, JUNB, HJV, PIK3R5, SLC3A2, TMEM107, RNU6-131P, NEDD9,
ANGPTL6, H2BC4, H2AC6, MT-RNR2, MIR4659A, TCTN1, CLECL1, MT-TV, CFLAR, VIM-AS1, MT-ND6, MT-TE, MT-CYB, RDUR, HBS1L, TTC39C-AS1, RNU6-968P, SNHG15, AURKB, MACC1, GPR183, BTLA, GPCPD1, NFKBIA, H4C13,
MT-RNR1, MT-TF, TXNIP, PLEK, SCIMP, H3C11, MT-TT, DUSP12, PLEKHO1, SNORA9, ATN1, BORCS6, MT-TP, LINC01063, ABCD2, MIR7845, RGL2, MIR23A, CLDND1, PRKCB, ITGB1-DT, MIR3922, CDC37, MIR27A, LYN,
RNU6-970P, RNA5SP104, MIR4425, FBXW11, RAB11FIP1, KLF7, MIR24-2, MIR3150BHG, KLHL6-AS1, DAXX, ERCC6L2, RN7SL303P, NCR3, ARHGAP26-IT1, PIM1, TRAF1, EEA1, ERCC6L2-AS1, MIR3150B, SSH1, NANOS3, SLAMF1, HCG11, RN7SL28P, APOLD1,
RTN4, AP3D1, FNBP1, TNFRSF8, MIR548H2, RTN2, DOT1L, H4C12, NRROS, PIGX, IFI6, MYB, CD226, HMGA1, RNU6-451P, SELPLG, KIF2C, NCOA3, GPR19, HROB, KLHL6, SNORA1B, RNU2-60P, PLEKHF2, FAM174B,
MCL1, E2F2, MIR3945HG, REDIC1, LINC01619, RNU7-79P, BTG1, MIR1284, ADAMTSL4-AS1, H1-5, PRAG1, DDX39B, RNU6-752P, LONRF1, RNU5B-4P, CFAP58-DT, SLC1A4, POLR3GL, ANKRD34A, DDX39B-AS1, SORL1, NINJ2, CCM2, MDC1-AS1, LINC01627,
CFAP58, PICALM, SMIM14, ATF7IP, TMEM131L, SUDS3, AP3M2, LHFPL3-AS2, FAM53B-AS1, MAP3K5, GTF2I, PARP16, RNU5B-1, MIR548S, MBD2, DAO, MIR6835, ATP6V1E2, EIF3G, REEP5, FAM3C, HEXIM2, ARHGAP17, RHOQ, HSPA8,
RN7SL692P, DNAJC18, LINC01004, SNAI3-AS1, IL2RA, MVD, MYO1G, RNU7-11P, ATXN1L, IST1, CNIH4, NME1, NME1-NME2, OR5B21, F2R, CFLAR-AS1, SLC12A6, DUSP16, GDI2, DTX4, MIR222HG, KMT2E, RNA5SP362, FRMD8, TRAF4,
TNIP1, PRDM1, MIR6124, KMT2E-AS1, RNU5A-1, HES7, RASGRP3, CD69, EVI2A, SNORD84, CD180, H2AC16, WEE1, MED29, RHOF, LINC01852, RN7SL121P, PAF1, ZC3HAV1, RN7SL600P, BLNK, CCNL1, AMN1, KMT2B, ECSCR,
MGAT2, MIR7850, RAB8A, RPL36AL, MYOM1, RNU5E-1, SNORA37, MIR1260B, ZFPM2, OFD1, H4C3, LINC01089, TRAPPC2, CDC42BPG, POLI, RNU5E-4P, TEX48, ZFAND5, SOCS3, DNMBP, LINC01816, SETD1B, EVI2B, CLLU1-AS1, IRF8,
LINC02132, RNA5SP95, FAM167A, STOM, RCSD1, JCHAIN, LY86, MIR222, MIR221, PNRC2, RN7SL473P, TNFAIP3, RNU6-820P, LINC01686, RNU6-1003P, DLGAP1-AS2, BCAN, DDHD1, SLC25A19, RN7SL499P, TRAF6, VOPP1, PARD6B, CFL2, MVP,
AICDA, RALA, KLHL15, KCNN4, C11orf24, LRP12, MAML2, GLCCI1, RAG1, RHOBTB2, ATP1A1, FBXW7, MIR4453HG, NOP10, FFAR2, LINC01588, FAM111A-DT, MIR4453, RNVU1-6, TIFA, ZNF580, ZNF581, NUTM1, LINC02425, NACC1,
CCDC106, ODF1, HFE, HSP90B1, MIR3652, TRDC, DNAAF2, PRRT2, FAM111A, BCAT1, IL10, MIR7706, AKAP13, MIR4420, GABARAPL2, YWHAQ, PAGR1, H2BC15, ALPK1, PTPRC, UTP3, LINC00690, DIAPH1, LINC01719, SLC9A8,
ABHD17A, RNU6-118P, H1-6, WHAMM, TXNDC11, ATF3, LMAN1L, SNORD14C, MDM4, RN7SL329P, RAPGEF6, MRPS10, STK17B, H2AC15, MDFIC, S1PR1, KCNC3, FOS, ALOXE3, RNU6-502P, SNORD14D, CHST2, MBP, CITED2, TRMT1,
FSD2, RNU6-1136P, MTPN, PIRAT1, MIR6076, CD70, SEPHS2, CYBA, MIR6774, REL-DT, ZNF784, ASXL1, FCMR, SAMD14, RNU1-108P, RNU6-949P, VASP, TMEM119, TCF7, PLEC, RN7SL236P, REL, RNU6-777P, MREG, SNORD14E,
CCR6, CLIP2, BMP2K, LINC02455, MIR4756, PIK3C2B, LIX1L, MIR6834, MYOZ1, LINC01160, RNU7-61P, BCAS1, SH2B3, AFF1, RNU6-548P, LINC02498, PIK3R6, RN7SL108P, ZNF827, NRM, CD274, UTP25, TH2LCRR, SNAI3, RNU5A-8P,
E2F3, SMG9, WDR46, LRRC8C-DT, INPP4A, LRRC8C, ST8SIA4, TAGAP, RFC2, RN7SKP9, PGS1, PDLIM1, PTPN1, TLCD1, SMIM29, PFDN6, PDE4D, SCAMP4, DCLRE1C, ITPK1-AS1, SLAMF7, RN7SL116P, TBX21, TVP23A, LINC02412,
IGLC7, RNU6-223P, ANXA2R, DOCK2, ADAT3, MIR4280, ANKRD11, DYRK1A, LINC02324, CD86, HLA-DMB, MAZ, PIH1D1, KAT6B, NR1H2, LINC01298, MIR6855, ITPKB-AS1, ALDH16A1, IFNGR2, EPS15, PPP1R18, SPG7, EDEM1, FRMD6-AS2,
RNU6-1224P, TENT4B, LRRC8B, MIR4799, PFDN1, RN7SL709P, IGLJ7, LINC02104, NT5E, PFAS, PRDX2, IL17A, BEND6, RAB9A, MBNL1-AS1, PEX13, ATP8B1, DST, ACKR3, MIR4439, ANKRD12, LINC00973, DLGAP1-AS1, CTC1, ASMTL,
RILPL2, RNU6-919P, RNA5SP301, TLR10, SMARCC1, ZNF609, MYEOV, ITPKB-IT1, RNU4-1, NDUFV2-AS1, TNFRSF13C, CCN1, RN7SL8P, RNU4-2, MIR3188, RN7SL632P, EZH2, PSMB8-AS1, PSMB9, HEXB, IL13, TP53INP1, ENC1, LINC02354, MB21D2,
JUND, IL22RA2, RNY4P6, TICAM1, PSMB8, STING1, ZNF865, RN7SL334P, DAD1, MIR3142HG, MIR6873, ARPC3, RNU1-52P, CDH17, HERC1, CD79A, NEK8, CEP95, ANXA1, CD44, SNN, CCL22, CRLF2, FIRRE, RNU6-1329P,
PFKFB3, MIR4437, NES, MIR1537, RNU6-1324P, RGS13, CTSC, CCDC32, RNU6-817P, IGLJ6, RNVU1-34, NXF1, SLC17A7, SNORA11F, MAN2A2, RNU6-520P, RN7SL491P, ADTRP, TRIO, RNU6-9, FLT3LG, ARID3B, PUS10, SLC25A45, CNST,
MIR548C, MIR3148, DDAH1, TFB2M, ARHGEF1, LINC02454, IKZF2, RN7SL569P, ITGA7, BLOC1S1, MED16, MIR5047, SNX25, MALT1, RNU6-784P, CFAP97, MIR3064, AKNA, MTHFD2, IKBKE-AS1, MIR378I, CLLU1, TFEB, CLIC4, RUFY3,
MIR1207, NAB2, TAP2, FAM216A, ZC3H12C, MIR17HG, MOB1A, LINC01629, NEMP1, DDX5, GARRE1, RAB31, FIZ1, ZCCHC8, ATXN7L3, PHC2, CYP11A1, UBAC2, MTDH, TMUB2, UBAC2-AS1, ASB16-AS1, BLOC1S5, ISCU, OTUD7B,
ORAI2, BLOC1S5-TXNDC5, PPP1R13L, RABGAP1L, ZBTB17, PCBP1-AS1, ATP13A3-DT, MIR4506, NPAS4, MIR17, ANXA6, RN7SL211P, RNA5SP302, RNPEPL1, SUB1, PALS2, RGS16, DUSP28, POLG2, ANKRD40, MIR18A, RN7SL2, RNASE11, GPN3, POLR1G,
PLCD3, HCAR1, ZNF608, MAP2K5, ZNF524, FOXN3-AS1, MIR19A, RBM47, DENND4B, ITSN2, VCL, KCNN3, HDAC7, RNU6-516P, PIK3CD, MIR6074, ZBTB1, RARA, MIR20A, MEIG1, PIK3IP1, NPAT, CTSZ, VWA7, PIK3IP1-DT,
ATM, MIR19B1, IRF6, MIR4708, PLAU, MIR92A1, IGLJ5, TIPIN, OR2B2, DENND4A, MAP2K1, LSMEM1, RDH5, MIR3128, ANKMY1, HNRNPLL, PLAT, CREB3L2, GP1BB, IRF2, SMAD7, RN7SL649P, MYB-AS1, EZR-AS1, AKR1D1,
CD83, JUN, ZBTB25, SART3, LINC02175, JUN-DT, PIK3CD-AS1, SNORD117, CCDC197, IFNLR1, CDK6, BRD2, TRDJ3, ZBTB32, RN7SL301P, ZBTB7B, EZR, KLF16, STAP1, MIR181C, ACBD4, VASH2, RAB44, TRABD2A, TBC1D7,
GPR18, HLA-DMA, RAP2B, SERPINE1, GLT8D1, MAPKAPK2, ADGRE5, MIR181D, FGF5, RNA5SP429, MIR4257, DNAJB12, AMPD3, ARL6IP5, EFNA2, INPP5F, FTL, NR3C1, RN7SL672P, SNORD4B, SNORD96A, CD55, RNU1-2, ANKRD33B-AS1, PIK3CG,
PDCD1LG2, CD109, ASB16, NEK6, RIPOR2, NAPSA, LINC00702, RNU6-1281P, DEPP1, RNU7-169P, AGRN, IFT56, PCYT1A, RN7SL198P, OSTN-AS1, CNGA1, IQCH-AS1, IKBKB, IGF1, TMEM116, EIF2AK3, MIR623, DACT3-AS1, TMED7-TICAM2, MIR6782,
NAA15, NME2, ERP29, SPCS1, SNORD42A, TGFBI, TEX14, RAD51C, ZMYND8, COL1A1, SH3BP5, WDR38, RPUSD2, IL4, ARID5A, DACT3, NFX1, TICAM2, RPL35, RSPH1, SLC37A1, SIRT4, ARPC5L, ZBTB2, RHOBTB3,
RNU5E-6P, IL19, RNU6-454P, RN7SKP78, RN7SL254P, LINC01485, CD72, IGLJ4, NDUFC1, C15orf61, PTMA, IGFLR1, RNF157, EHD1, HSP90AB1, MIR1538, LINC00656, ANKRD37, SYNPO2L, MYCBP2, CXXC5-AS1, LRP2BP, PPTC7, LINC02245, SH3KBP1,
GRINA, MIDEAS, MIR6797, RNU6-948P, NFAT5, LSM14B, NFYC-AS1, RAB8B, TMEM231, UBE2J1, SLC6A6, TMSB10, RNU6-626P, ASCC1, MIR1301, MIR4803, CCDC88C, MIR3142, PRDX1, IL1A, CRK, RNU6-793P, TSPAN5, PLGRKT, U2AF2,
MIR4750, AKAP5, CHD2, ADAMTSL4, UBE2G1, TOB2, ARAP2, SNORD4A, NFYC, ADM, BTBD19, UQCRHL, HCAR3, RN7SL820P, CREB1, POLR2E, DNMT3A, IL2RB, MIR5702, NUBP1, NYX, RNU1-88P, CIC, ISG15, RBM17,
TCF3, ELK4, RN7SL734P, TPM4, MIR548O, CXXC5, ADNP-AS1, SLC30A1, FAS, ANAPC16, SBF2-AS1, RUNX3, H2AC20, LINC02909, H2BC21, SNORD95, ADNP, PEBP4, MIR4433B, MIR3175, CIAO2A, HSPB1, LINC00528, TMED7, BOLA1,
H2AC21, SNX1, ACTA2, MKLN1, PRDM15, IRAG2, LINC-PINT, RPS16, PPP1R21, FAM53B, HES4, ANXA2, RASSF5, ACTR3, LINC01252, SIAH2, JADE1, MYO1C, CRTC2, DYNLT4, IL40, RNASEH2A, ARHGAP18, RN7SKP34, SAPCD1-AS1,
CD80, SUPT5H, LINC02289, RN7SL357P, RN7SKP198, MIR4647, LINC00880, IQCN, SIAH2-AS1, PLA1A, DNAJB2, MAP3K20, HS1BP3-IT1, PARM1, MIR933, LINC01215, RNU6-307P, LINC00427, BATF, MIR3155A, ATP13A3, RN7SKP240, RNU6ATAC2P, SNORD50B, RN7SKP241,
C1QTNF6, ATXN10, RN7SL237P, SNORA24B, MOXD1, CACYBP, ATL2, RNU6-1149P, GPR82, NR4A3, SNHG5, LINC02099, GNG8, RNU6-1311P, GSTP1, JARID2-AS1, RNU6ATAC27P, ATF2, SIT1, SEPTIN5, LENEP, BCL2A1, LINC00589, TYK2, IKZF3,
WDR44, HAPLN2, LINC01953, SH3GL1, DIRAS1, H3C8, SPAG9, ATP1A1-AS1, ARHGAP45, MIR4487, POPDC2, CYRIB, MPZL3, HDAC3, RNA5SP496, DENND3, RELL2, GPX4, TUBA4A, RPL11, LINC01855, SNORD88C, SNORD88A, SNORD88B, SAPCD1,
TNFRSF17, LINC01635, VPS37B, LINC01354, IGLC3, RMDN2, MIR589, VPS45, C19orf48P, RN7SL774P, C10orf55, H4C8, VARS1, LINC00352, RN7SL3, MIR6090, MIR6132, KCNQ5-IT1, MANBAL, RNU7-60P, MIR6737, SPINK2, RNA5SP146, HES1, ACTG1,
CD63, SLC25A4, RPS29, ZNF3, SCHIP1, GPBP1, TRDJ2, NLRP3, MIR3960, LINC01010, EIF2D, JARID2, CDK9, CX3CL1, SH2D3C, THG1L, FCHSD2, SLC35B2, TAP1, DDN, H2BC10, PKD1L1, ZNHIT2, TM7SF2, FGD6,
TPCN1, HPS1, PSENEN, TRDMT1, SP110, ADPRH, DRC10, METTL23, JMJD6, LRR1, VEZT, HSH2D, EHBP1L1, GINM1, FOSL1, BID, C20orf181, SLC39A13, KCNK1, NDUFV1-DT, DDN-AS1, FBXO34, VTRNA1-1, CCDC9, CHASERR,
ZC3H12D, PIP4K2A, NDUFV1, SFT2D1, ZNF281, RNA5SP165, COPS6, TAGLN2, UBA3, RNF216-IT1, PPCDC, CHAF1A, MBNL1, U2AF1L4, IL21R-AS1, CYREN, SNORD42B, TMEM217, DMWD, BAX, CTSB, AMMECR1-IT1, BASP1-AS1

Transcription factor: MEF2A (myocyte enhancer factor 2A)
